Organism: Saccharomyces cerevisiae S288C
Source: Saccharomyces Genome Database phenotype annotations

Genes whose perturbation gives this phenotype (7):
- AFT1 (DNA-binding transcription factor AFT1): null, classical genetics, hypersensitivity abrogated by surplus exogenous iron, or antioxidants glutathione and N-acetyl l-cys PMID:27376881
- FET3 (ferroxidase FET3): null, classical genetics, sensitivity further increased by low iron conditions PMID:27376881
- HAC1 (transcription factor HAC1): null, classical genetics, hypersensitive to alachlor treatment PMID:38640676
- IRE1 (bifunctional endoribonuclease/protein kinase IRE1): null, classical genetics, hypersensitive to alachlor treatment PMID:38640676
- RPL40A (ubiquitin-60S ribosomal protein eL40 RPL40A fusion protein): null, classical genetics, increased sensitivity of this UPS mutant to alachlor treatment; in addition, UBI1 mRNA levels are ra PMID:38640676
- RPN4 (stress-regulated transcription factor RPN4): null, classical genetics, increased sensitivity of this UPS mutant to alachlor treatment; in addition, RPN4 mRNA levels are si PMID:38640676
- UBI4 (ubiquitin): null, classical genetics, increased sensitivity of this UPS mutant to alachlor treatment; in addition, UBI1 mRNA levels are si PMID:38640676

Phenotype: resistance to chemicals: decreased (alachlor)
Parent terms: is a resistance to chemicals: decreased
